Disease: recurrent respiratory papillomatosis
Species: Caenorhabditis elegans
Database: Alliance of Genome Resources disease annotations
Description: A respiratory system benign neoplasm that is characterized by recurrent wart-like growths on the surface of the larynx, trachea, or lungs, commonly caused by human papillomavirus types 6 and 11.
Identifier: DOID:0081463
Synonyms: congenital juvenile recurrent respiratory papillomatosis; JRRP; juvenile laryngeal papilloma; Juvenile-onset recurrent respiratory papillomatosis; Laryngeal papilloma, recurrent; Recurrent Respiratory Papillomatosis
Parent terms: is a respiratory system benign neoplasm; is a Human papillomavirus infectious disease; is a papilloma; is a Respiratory Tract Infections
Evidence codes: IEA electronic annotation

Associated genes (2):
- haf-7 (HAlF transporter (PGP related)): implicated via orthology, IEA based on TAP1 (Hsa)
- haf-8 (HAlF transporter (PGP related)): implicated via orthology, IEA based on TAP1 (Hsa)
